cholesterol homeostasis
Candida dubliniensis CD36, Gene Ontology annotations

Any process involved in the maintenance of an internal steady state of cholesterol within an organism or cell.

Identifier: GO:0042632
Parent terms: is a sterol homeostasis
Aspect: biological process
Evidence codes: IEA electronic annotation

Genes annotated directly (1):
- CD36_15810 (uncharacterized protein): acts upstream of or within, IEA
